Organism: Homo sapiens
Source: CellMarker 2.0
Tissue: Intestine
Condition: normal

Marker genes (1):
- TPSAB1 (tryptase alpha/beta 1): experiment (PMID 32603654)

Cell type: Mast cell, Intestine
Cell Ontology: CL:0000097
Papers: Molecular Pathways of Colon Inflammation Induced by Cancer Immunotherapy. Cell 2020 (PMID 32603654)
